RNA splicing (GO:0008380)
Homo sapiens, miEAA, GO Annotations indirect mature

microRNAs (1377):
hsa-miR-6835-3p, hsa-miR-1538, hsa-miR-519d-3p, hsa-miR-7106-5p, hsa-miR-2115-3p, hsa-miR-4723-5p, hsa-miR-4775, hsa-miR-3144-5p, hsa-miR-1285-3p, hsa-miR-3129-3p, hsa-miR-4279, hsa-miR-4676-3p, hsa-miR-552-5p, hsa-miR-5681a, hsa-miR-216a-3p, hsa-miR-26a-5p, hsa-miR-30e-5p, hsa-miR-4481, hsa-miR-615-3p, hsa-miR-219a-5p, hsa-miR-216b-5p, hsa-miR-4646-5p, hsa-miR-548y, hsa-miR-548d-5p, hsa-miR-511-5p,
hsa-miR-619-5p, hsa-miR-4649-3p, hsa-miR-1301-3p, hsa-miR-6778-3p, hsa-miR-6511a-5p, hsa-miR-579-3p, hsa-miR-6733-5p, hsa-miR-523-5p, hsa-miR-5195-3p, hsa-miR-6764-3p, hsa-miR-219b-3p, hsa-miR-195-5p, hsa-miR-627-3p, hsa-miR-548o-5p, hsa-miR-501-3p, hsa-miR-1279, hsa-miR-485-5p, hsa-miR-6750-5p, hsa-miR-202-3p, hsa-miR-4640-3p, hsa-miR-93-5p, hsa-miR-373-5p, hsa-miR-363-3p, hsa-miR-4476, hsa-miR-4429,
hsa-miR-4781-3p, hsa-miR-485-3p, hsa-miR-3616-3p, hsa-miR-421, hsa-miR-7-1-3p, hsa-miR-30c-5p, hsa-miR-4537, hsa-miR-4295, hsa-miR-4661-3p, hsa-miR-6514-3p, hsa-miR-4328, hsa-miR-651-5p, hsa-miR-1226-3p, hsa-miR-5703, hsa-miR-3147, hsa-miR-548ab, hsa-miR-4283, hsa-miR-1293, hsa-miR-6760-5p, hsa-miR-7158-5p, hsa-miR-4656, hsa-miR-5186, hsa-miR-510-3p, hsa-miR-4637, hsa-miR-3911,
hsa-miR-4782-3p, hsa-miR-7-2-3p, hsa-miR-5696, hsa-miR-4738-5p, hsa-miR-495-5p, hsa-miR-301a-3p, hsa-miR-451b, hsa-miR-519a-3p, hsa-miR-1302, hsa-miR-383-3p, hsa-miR-4510, hsa-miR-324-3p, hsa-miR-3156-3p, hsa-miR-1976, hsa-miR-3121-3p, hsa-miR-6812-5p, hsa-miR-5584-5p, hsa-miR-7846-3p, hsa-miR-15a-5p, hsa-miR-1324, hsa-miR-557, hsa-miR-520e-3p, hsa-miR-548bb-5p, hsa-miR-4691-5p, hsa-miR-6079,
hsa-miR-3177-5p, hsa-miR-6508-3p, hsa-miR-6715b-3p, hsa-miR-675-3p, hsa-miR-491-3p, hsa-miR-5589-5p, hsa-miR-6730-5p, hsa-miR-345-5p, hsa-miR-6734-5p, hsa-miR-8054, hsa-miR-15a-3p, hsa-miR-7851-3p, hsa-miR-3924, hsa-miR-6124, hsa-miR-888-3p, hsa-miR-362-5p, hsa-miR-376a-5p, hsa-let-7e-5p, hsa-miR-652-3p, hsa-miR-4665-5p, hsa-miR-548c-5p, hsa-miR-371b-5p, hsa-miR-5001-3p, hsa-miR-3158-3p, hsa-miR-376b-3p,
hsa-miR-4673, hsa-miR-26a-2-3p, hsa-miR-4433a-5p, hsa-miR-30d-3p, hsa-miR-631, hsa-miR-6766-3p, hsa-miR-4665-3p, hsa-miR-4446-5p, hsa-miR-518f-5p, hsa-miR-185-3p, hsa-miR-4539, hsa-miR-4695-5p, hsa-miR-6791-3p, hsa-miR-8085, hsa-miR-874-5p, hsa-miR-4484, hsa-miR-3691-3p, hsa-miR-4645-5p, hsa-miR-885-5p, hsa-miR-548g-3p, hsa-miR-584-5p, hsa-miR-637, hsa-miR-4735-5p, hsa-miR-524-5p, hsa-miR-519c-5p,
hsa-miR-3064-3p, hsa-miR-495-3p, hsa-miR-4721, hsa-miR-30a-3p, hsa-miR-6852-5p, hsa-miR-3189-3p, hsa-miR-6131, hsa-miR-4432, hsa-miR-526b-3p, hsa-miR-3189-5p, hsa-miR-1321, hsa-miR-425-3p, hsa-miR-135b-5p, hsa-miR-8089, hsa-miR-520g-3p, hsa-miR-6849-3p, hsa-miR-19a-5p, hsa-miR-4273, hsa-miR-498-5p, hsa-miR-4633-5p, hsa-miR-6804-5p, hsa-miR-6080, hsa-miR-7705, hsa-miR-548v, hsa-miR-548ay-3p,
hsa-miR-4703-3p, hsa-miR-127-5p, hsa-miR-323a-5p, hsa-miR-3149, hsa-miR-663a, hsa-miR-30b-3p, hsa-miR-4434, hsa-miR-4755-3p, hsa-miR-425-5p, hsa-miR-3648, hsa-miR-3153, hsa-miR-766-3p, hsa-miR-3922-3p, hsa-miR-378a-3p, hsa-miR-6077, hsa-miR-6890-5p, hsa-miR-503-5p, hsa-miR-378a-5p, hsa-miR-338-3p, hsa-miR-548aj-5p, hsa-miR-6788-5p, hsa-miR-7113-3p, hsa-miR-3166, hsa-miR-5193, hsa-miR-217-5p,
hsa-miR-4745-3p, hsa-miR-612, hsa-miR-376a-3p, hsa-miR-548j-5p, hsa-miR-2861, hsa-miR-6740-3p, hsa-miR-3192-3p, hsa-miR-19a-3p, hsa-miR-4255, hsa-miR-4693-5p, hsa-miR-6859-5p, hsa-miR-6749-5p, hsa-miR-5191, hsa-miR-520a-3p, hsa-miR-548au-3p, hsa-miR-4306, hsa-miR-340-3p, hsa-miR-3150b-5p, hsa-miR-409-3p, hsa-miR-362-3p, hsa-miR-3689d, hsa-miR-4662a-5p, hsa-miR-1295b-5p, hsa-miR-140-5p, hsa-miR-373-3p,
hsa-miR-22-3p, hsa-miR-185-5p, hsa-miR-6810-5p, hsa-miR-141-3p, hsa-miR-6720-3p, hsa-miR-6848-3p, hsa-miR-9-3p, hsa-miR-376a-2-5p, hsa-miR-649, hsa-miR-6719-3p, hsa-miR-5583-5p, hsa-let-7b-3p, hsa-miR-548ap-3p, hsa-miR-1180-3p, hsa-miR-4643, hsa-miR-3670, hsa-miR-6811-3p, hsa-miR-548x-5p, hsa-miR-144-3p, hsa-miR-7113-5p, hsa-miR-1-5p, hsa-miR-4786-3p, hsa-miR-4480, hsa-miR-4301, hsa-miR-4731-3p,
hsa-miR-1206, hsa-miR-3191-5p, hsa-miR-6729-3p, hsa-miR-410-3p, hsa-miR-6809-3p, hsa-miR-5694, hsa-miR-8063, hsa-miR-4430, hsa-miR-6127, hsa-miR-1908-5p, hsa-miR-4724-3p, hsa-miR-6887-3p, hsa-miR-6817-5p, hsa-miR-4693-3p, hsa-miR-8081, hsa-miR-3184-5p, hsa-miR-6744-5p, hsa-miR-548aq-5p, hsa-miR-511-3p, hsa-miR-4713-5p, hsa-miR-6766-5p, hsa-miR-4747-3p, hsa-miR-155-3p, hsa-miR-4659a-3p, hsa-miR-6721-5p,
hsa-miR-4649-5p, hsa-miR-190a-3p, hsa-miR-4724-5p, hsa-miR-23b-3p, hsa-miR-452-5p, hsa-miR-372-5p, hsa-miR-4496, hsa-miR-590-3p, hsa-miR-454-3p, hsa-miR-767-5p, hsa-miR-548a-5p, hsa-miR-548as-5p, hsa-miR-6762-5p, hsa-miR-526a-5p, hsa-miR-4776-3p, hsa-miR-3133, hsa-miR-4773, hsa-miR-6741-3p, hsa-miR-6882-3p, hsa-miR-25-3p, hsa-miR-106b-5p, hsa-miR-2276-3p, hsa-miR-4762-5p, hsa-miR-4652-3p, hsa-miR-1273h-5p,
hsa-miR-146b-3p, hsa-miR-1247-3p, hsa-miR-3175, hsa-miR-548av-3p, hsa-miR-199a-5p, hsa-miR-539-5p, hsa-miR-4488, hsa-miR-1226-5p, hsa-miR-6880-5p, hsa-miR-4741, hsa-miR-4714-5p, hsa-miR-1250-3p, hsa-miR-6787-5p, hsa-miR-5571-5p, hsa-miR-6851-3p, hsa-miR-520d-5p, hsa-miR-629-3p, hsa-miR-1270, hsa-miR-6832-3p, hsa-miR-3135a, hsa-let-7b-5p, hsa-miR-6758-5p, hsa-miR-1296-5p, hsa-miR-33a-3p, hsa-miR-4441,
hsa-miR-513a-5p, hsa-miR-1233-5p, hsa-miR-4482-5p, hsa-miR-450b-5p, hsa-miR-670-3p, hsa-miR-4524a-3p, hsa-miR-302a-3p, hsa-miR-1252-5p, hsa-miR-10a-5p, hsa-miR-548m, hsa-miR-3187-3p, hsa-miR-449a, hsa-miR-3667-3p, hsa-miR-224-5p, hsa-miR-7111-3p, hsa-miR-4455, hsa-miR-6720-5p, hsa-miR-214-5p, hsa-miR-532-5p, hsa-miR-379-5p, hsa-miR-3935, hsa-miR-7152-5p, hsa-miR-4796-3p, hsa-miR-3674, hsa-miR-95-5p,
hsa-miR-3122, hsa-miR-3936, hsa-miR-6875-3p, hsa-miR-3605-5p, hsa-miR-99a-5p, hsa-miR-5006-5p, hsa-miR-6787-3p, hsa-miR-302d-5p, hsa-miR-4425, hsa-miR-3157-5p, hsa-miR-1910-3p, hsa-miR-28-5p, hsa-miR-10b-3p, hsa-miR-4514, hsa-miR-21-5p, hsa-miR-2681-5p, hsa-miR-4282, hsa-miR-4525, hsa-miR-6819-5p, hsa-miR-146a-5p, hsa-miR-125b-5p, hsa-miR-541-5p, hsa-miR-371a-5p, hsa-miR-4252, hsa-miR-500b-3p,
hsa-miR-101-3p, hsa-miR-1237-5p, hsa-miR-6799-5p, hsa-miR-6793-3p, hsa-miR-142-5p, hsa-miR-3156-5p, hsa-miR-574-3p, hsa-miR-3910, hsa-miR-943, hsa-miR-6848-5p, hsa-miR-3202, hsa-miR-3941, hsa-miR-4699-5p, hsa-miR-6858-5p, hsa-miR-6754-5p, hsa-miR-6769a-5p, hsa-miR-6753-5p, hsa-miR-4485-5p, hsa-miR-3185, hsa-miR-3682-3p, hsa-miR-3661, hsa-miR-29b-3p, hsa-miR-138-5p, hsa-miR-548ae-3p, hsa-miR-6500-3p,
hsa-miR-887-5p, hsa-miR-548i, hsa-miR-30c-1-3p, hsa-miR-3612, hsa-miR-500b-5p, hsa-miR-548q, hsa-miR-6825-5p, hsa-miR-6828-3p, hsa-miR-7110-3p, hsa-miR-525-3p, hsa-miR-93-3p, hsa-miR-1205, hsa-miR-377-5p, hsa-miR-548at-3p, hsa-miR-100-3p, hsa-miR-6857-5p, hsa-miR-4732-5p, hsa-miR-6860, hsa-miR-302f, hsa-miR-876-3p, hsa-miR-888-5p, hsa-miR-4324, hsa-miR-4278, hsa-miR-3681-3p, hsa-miR-4503,
hsa-miR-1278, hsa-miR-500a-5p, hsa-miR-1178-3p, hsa-miR-29b-2-5p, hsa-miR-24-3p, hsa-miR-6811-5p, hsa-miR-942-3p, hsa-miR-505-5p, hsa-miR-449b-5p, hsa-miR-98-5p, hsa-miR-6756-5p, hsa-miR-6783-3p, hsa-miR-1295b-3p, hsa-miR-31-5p, hsa-miR-302e, hsa-miR-365b-5p, hsa-miR-4639-5p, hsa-miR-548t-3p, hsa-miR-6836-3p, hsa-miR-499b-3p, hsa-miR-519a-5p, hsa-miR-92a-1-5p, hsa-miR-573, hsa-miR-3671, hsa-miR-297,
hsa-miR-204-3p, hsa-miR-361-5p, hsa-miR-1224-5p, hsa-miR-30d-5p, hsa-miR-675-5p, hsa-miR-522-5p, hsa-miR-23a-5p, hsa-miR-1208, hsa-miR-186-3p, hsa-miR-203a-3p, hsa-miR-363-5p, hsa-miR-3130-5p, hsa-miR-518f-3p, hsa-miR-3675-5p, hsa-miR-5683, hsa-miR-4685-5p, hsa-miR-6504-3p, hsa-miR-302b-5p, hsa-miR-199b-5p, hsa-miR-1-3p, hsa-miR-5011-5p, hsa-miR-510-5p, hsa-miR-6840-3p, hsa-miR-634, hsa-miR-3125,
hsa-miR-671-5p, hsa-miR-518a-3p, hsa-miR-3176, hsa-miR-7976, hsa-miR-551b-5p, hsa-miR-6778-5p, hsa-miR-92b-5p, hsa-miR-1307-3p, hsa-miR-8080, hsa-miR-4694-3p, hsa-miR-3928-3p, hsa-miR-3925-3p, hsa-miR-3922-5p, hsa-miR-3689b-3p, hsa-miR-192-5p, hsa-miR-1238-3p, hsa-miR-3652, hsa-miR-941, hsa-miR-5583-3p, hsa-miR-381-3p, hsa-miR-452-3p, hsa-miR-2053, hsa-miR-122b-5p, hsa-miR-6833-5p, hsa-miR-892c-3p,
hsa-miR-4659b-3p, hsa-miR-6506-5p, hsa-miR-330-5p, hsa-miR-6735-3p, hsa-miR-936, hsa-miR-10b-5p, hsa-miR-6812-3p, hsa-miR-6071, hsa-miR-218-5p, hsa-miR-6796-3p, hsa-miR-509-5p, hsa-miR-4667-5p, hsa-miR-6129, hsa-miR-6893-5p, hsa-miR-382-3p, hsa-miR-6731-3p, hsa-miR-7155-5p, hsa-miR-518b, hsa-miR-6851-5p, hsa-miR-491-5p, hsa-miR-664b-3p, hsa-let-7a-2-3p, hsa-miR-153-5p, hsa-miR-375-3p, hsa-miR-567,
hsa-miR-512-3p, hsa-miR-4522, hsa-miR-4756-3p, hsa-miR-4468, hsa-miR-519c-3p, hsa-miR-6736-3p, hsa-miR-4728-5p, hsa-miR-6829-3p, hsa-miR-329-3p, hsa-miR-1255b-2-3p, hsa-miR-222-3p, hsa-miR-651-3p, hsa-miR-938, hsa-miR-6794-5p, hsa-miR-1245b-3p, hsa-miR-1276, hsa-miR-342-5p, hsa-miR-6507-5p, hsa-miR-149-5p, hsa-miR-4680-5p, hsa-miR-553, hsa-miR-5693, hsa-miR-548aq-3p, hsa-miR-30a-5p, hsa-miR-148a-5p,
hsa-miR-4742-3p, hsa-miR-301b-3p, hsa-miR-199a-3p, hsa-miR-3163, hsa-miR-4683, hsa-miR-877-3p, hsa-miR-7114-5p, hsa-miR-548h-5p, hsa-miR-4450, hsa-miR-4632-3p, hsa-miR-4487, hsa-miR-6877-3p, hsa-miR-3664-3p, hsa-miR-5010-5p, hsa-miR-642b-3p, hsa-miR-4294, hsa-miR-616-5p, hsa-miR-1255a, hsa-miR-6870-5p, hsa-miR-3679-3p, hsa-miR-6885-5p, hsa-miR-183-3p, hsa-miR-2682-3p, hsa-miR-6757-3p, hsa-let-7f-2-3p,
hsa-miR-4767, hsa-miR-6789-5p, hsa-miR-3606-3p, hsa-miR-193b-3p, hsa-miR-5589-3p, hsa-miR-606, hsa-miR-6866-5p, hsa-miR-548z, hsa-miR-6833-3p, hsa-miR-6738-3p, hsa-miR-6803-5p, hsa-miR-4426, hsa-miR-139-5p, hsa-miR-522-3p, hsa-miR-148b-5p, hsa-miR-3660, hsa-miR-7847-3p, hsa-miR-149-3p, hsa-miR-455-3p, hsa-miR-1227-5p, hsa-miR-6838-5p, hsa-miR-4699-3p, hsa-miR-4801, hsa-miR-4270, hsa-miR-133a-5p,
hsa-miR-4272, hsa-miR-17-5p, hsa-miR-555, hsa-miR-4666a-3p, hsa-miR-548av-5p, hsa-miR-6501-5p, hsa-miR-6499-3p, hsa-miR-4709-5p, hsa-miR-155-5p, hsa-miR-513c-3p, hsa-miR-6761-5p, hsa-miR-1468-3p, hsa-miR-520b-3p, hsa-miR-1228-5p, hsa-miR-374b-5p, hsa-miR-3665, hsa-miR-4422, hsa-miR-2467-3p, hsa-miR-4677-3p, hsa-miR-4722-3p, hsa-miR-4793-3p, hsa-miR-3065-3p, hsa-miR-3201, hsa-miR-2681-3p, hsa-miR-6792-3p,
hsa-miR-1238-5p, hsa-miR-5680, hsa-miR-4286, hsa-miR-3926, hsa-miR-3150b-3p, hsa-miR-6781-3p, hsa-miR-609, hsa-miR-3915, hsa-miR-6867-5p, hsa-miR-4753-5p, hsa-miR-328-3p, hsa-miR-1305, hsa-miR-382-5p, hsa-miR-3689a-3p, hsa-miR-6729-5p, hsa-miR-548e-3p, hsa-miR-7110-5p, hsa-miR-6510-3p, hsa-miR-4483, hsa-miR-548ay-5p, hsa-miR-513a-3p, hsa-miR-4779, hsa-miR-548am-5p, hsa-miR-4732-3p, hsa-miR-4762-3p,
hsa-miR-3529-5p, hsa-miR-4512, hsa-miR-7157-5p, hsa-miR-766-5p, hsa-miR-6752-5p, hsa-miR-6745, hsa-miR-1185-1-3p, hsa-miR-15b-5p, hsa-miR-6805-5p, hsa-miR-6758-3p, hsa-miR-6503-3p, hsa-miR-223-5p, hsa-miR-324-5p, hsa-miR-374b-3p, hsa-miR-2355-5p, hsa-miR-9500, hsa-miR-5585-3p, hsa-miR-340-5p, hsa-miR-3662, hsa-miR-374a-5p, hsa-miR-99a-3p, hsa-miR-4466, hsa-miR-7849-3p, hsa-miR-5582-3p, hsa-miR-7161-5p,
hsa-miR-3152-3p, hsa-miR-4269, hsa-miR-130a-3p, hsa-miR-6743-3p, hsa-miR-3714, hsa-miR-3680-3p, hsa-let-7c-3p, hsa-miR-4516, hsa-miR-194-3p, hsa-miR-3646, hsa-miR-6742-5p, hsa-miR-4701-3p, hsa-miR-4517, hsa-miR-493-5p, hsa-miR-372-3p, hsa-miR-4428, hsa-miR-4677-5p, hsa-miR-106a-5p, hsa-miR-6844, hsa-miR-889-3p, hsa-miR-4529-5p, hsa-miR-3129-5p, hsa-miR-4766-5p, hsa-miR-3121-5p, hsa-miR-518d-5p,
hsa-miR-27b-3p, hsa-miR-182-5p, hsa-miR-4454, hsa-miR-4675, hsa-miR-1914-3p, hsa-let-7f-1-3p, hsa-miR-6895-5p, hsa-miR-6792-5p, hsa-miR-6827-3p, hsa-miR-3685, hsa-miR-19b-3p, hsa-miR-519b-3p, hsa-miR-6807-3p, hsa-miR-1303, hsa-miR-6815-5p, hsa-miR-19b-2-5p, hsa-miR-4251, hsa-miR-6884-5p, hsa-miR-4651, hsa-miR-3191-3p, hsa-miR-1185-5p, hsa-miR-1298-3p, hsa-miR-1908-3p, hsa-miR-4791, hsa-miR-367-3p,
hsa-miR-6511b-5p, hsa-miR-4777-5p, hsa-miR-335-3p, hsa-miR-505-3p, hsa-let-7a-5p, hsa-miR-4652-5p, hsa-miR-1236-3p, hsa-miR-365a-5p, hsa-miR-483-5p, hsa-miR-5586-3p, hsa-miR-541-3p, hsa-miR-32-3p, hsa-miR-6865-5p, hsa-miR-6791-5p, hsa-miR-4452, hsa-miR-548az-3p, hsa-miR-507, hsa-miR-4698, hsa-miR-6779-5p, hsa-miR-4511, hsa-miR-7153-5p, hsa-miR-4520-3p, hsa-miR-3148, hsa-miR-3174, hsa-miR-6834-3p,
hsa-miR-8087, hsa-miR-139-3p, hsa-miR-6838-3p, hsa-miR-5688, hsa-miR-3124-3p, hsa-miR-432-5p, hsa-miR-769-3p, hsa-miR-744-3p, hsa-miR-548h-3p, hsa-miR-550a-3p, hsa-miR-576-3p, hsa-miR-1253, hsa-miR-518c-3p, hsa-miR-1262, hsa-miR-1298-5p, hsa-miR-325, hsa-miR-580-5p, hsa-miR-4726-3p, hsa-miR-208b-5p, hsa-miR-548o-3p, hsa-miR-661, hsa-miR-219a-2-3p, hsa-miR-548al, hsa-miR-4685-3p, hsa-miR-3118,
hsa-miR-548ar-5p, hsa-miR-4418, hsa-miR-5196-5p, hsa-miR-6800-5p, hsa-miR-3165, hsa-miR-497-5p, hsa-miR-4438, hsa-miR-654-5p, hsa-miR-4711-3p, hsa-miR-129-5p, hsa-miR-5090, hsa-miR-6133, hsa-miR-1281, hsa-miR-6819-3p, hsa-miR-4668-5p, hsa-miR-6083, hsa-miR-30b-5p, hsa-miR-650, hsa-miR-518c-5p, hsa-miR-4494, hsa-miR-6750-3p, hsa-miR-6830-5p, hsa-miR-4768-5p, hsa-miR-5000-5p, hsa-miR-3668,
hsa-miR-4758-5p, hsa-miR-1468-5p, hsa-miR-548p, hsa-miR-4526, hsa-miR-548ae-5p, hsa-miR-509-3-5p, hsa-miR-6790-3p, hsa-miR-548f-5p, hsa-miR-583, hsa-miR-4768-3p, hsa-miR-1260b, hsa-miR-6730-3p, hsa-miR-660-3p, hsa-miR-3973, hsa-miR-548ah-3p, hsa-miR-100-5p, hsa-miR-4778-3p, hsa-miR-450b-3p, hsa-miR-6739-3p, hsa-miR-4256, hsa-miR-6892-3p, hsa-miR-136-5p, hsa-miR-183-5p, hsa-miR-1264, hsa-miR-4645-3p,
hsa-miR-7111-5p, hsa-miR-5195-5p, hsa-miR-424-3p, hsa-miR-590-5p, hsa-miR-548aa, hsa-miR-6747-3p, hsa-miR-4743-5p, hsa-miR-26b-5p, hsa-miR-5701, hsa-miR-520c-5p, hsa-miR-605-5p, hsa-miR-7154-5p, hsa-miR-6715a-3p, hsa-miR-6856-3p, hsa-miR-6845-5p, hsa-miR-625-5p, hsa-miR-6832-5p, hsa-miR-3978, hsa-miR-4676-5p, hsa-miR-570-3p, hsa-miR-4505, hsa-miR-4753-3p, hsa-miR-8071, hsa-miR-6134, hsa-miR-4751,
hsa-miR-520h, hsa-miR-4528, hsa-miR-6874-3p, hsa-miR-760, hsa-miR-6760-3p, hsa-miR-224-3p, hsa-miR-526b-5p, hsa-miR-3614-5p, hsa-miR-580-3p, hsa-miR-548u, hsa-miR-5187-3p, hsa-miR-6888-5p, hsa-miR-921, hsa-miR-1283, hsa-miR-128-1-5p, hsa-miR-7151-3p, hsa-miR-520g-5p, hsa-miR-4305, hsa-miR-1228-3p, hsa-miR-101-5p, hsa-miR-5685, hsa-miR-3913-5p, hsa-miR-548g-5p, hsa-miR-450a-1-3p, hsa-miR-4263,
hsa-miR-4696, hsa-miR-4680-3p, hsa-miR-548ak, hsa-miR-134-5p, hsa-miR-4747-5p, hsa-miR-6776-5p, hsa-miR-874-3p, hsa-miR-576-5p, hsa-miR-196a-3p, hsa-miR-4423-5p, hsa-miR-6780a-5p, hsa-miR-3613-3p, hsa-miR-4769-3p, hsa-miR-1322, hsa-miR-130b-5p, hsa-miR-5197-5p, hsa-miR-6732-5p, hsa-miR-4319, hsa-miR-448, hsa-miR-6881-3p, hsa-miR-1912-3p, hsa-miR-4647, hsa-let-7g-3p, hsa-miR-532-3p, hsa-miR-8064,
hsa-miR-6747-5p, hsa-miR-34b-3p, hsa-miR-4660, hsa-miR-548f-3p, hsa-miR-342-3p, hsa-miR-518d-3p, hsa-miR-181a-5p, hsa-miR-186-5p, hsa-miR-23a-3p, hsa-miR-4746-3p, hsa-miR-8075, hsa-miR-6842-5p, hsa-miR-3190-3p, hsa-miR-6799-3p, hsa-miR-7850-5p, hsa-miR-6731-5p, hsa-miR-4465, hsa-miR-4789-5p, hsa-miR-3179, hsa-miR-548as-3p, hsa-miR-26a-1-3p, hsa-miR-4659b-5p, hsa-miR-6512-5p, hsa-miR-548b-5p, hsa-miR-6516-5p,
hsa-miR-3141, hsa-miR-6876-5p, hsa-miR-6807-5p, hsa-miR-548bb-3p, hsa-miR-6843-3p, hsa-miR-3688-3p, hsa-miR-4670-3p, hsa-miR-3529-3p, hsa-miR-125a-5p, hsa-miR-3130-3p, hsa-miR-196a-5p, hsa-miR-4447, hsa-miR-6837-5p, hsa-miR-7154-3p, hsa-miR-7703, hsa-miR-1275, hsa-miR-8069, hsa-miR-1913, hsa-miR-107, hsa-miR-6883-3p, hsa-miR-6847-5p, hsa-miR-4489, hsa-miR-34c-5p, hsa-miR-7160-3p, hsa-miR-548aw,
hsa-miR-600, hsa-miR-3616-5p, hsa-miR-32-5p, hsa-miR-18a-3p, hsa-miR-4470, hsa-miR-4318, hsa-miR-96-5p, hsa-miR-5581-5p, hsa-miR-655-5p, hsa-miR-6515-5p, hsa-miR-4772-3p, hsa-miR-548ar-3p, hsa-miR-890, hsa-miR-19b-1-5p, hsa-miR-103a-3p, hsa-miR-6795-5p, hsa-miR-508-3p, hsa-miR-7108-5p, hsa-miR-3173-5p, hsa-miR-4433a-3p, hsa-miR-6736-5p, hsa-miR-548d-3p, hsa-miR-208a-5p, hsa-miR-6867-3p, hsa-miR-548a-3p,
hsa-miR-3190-5p, hsa-miR-4716-3p, hsa-miR-3120-3p, hsa-miR-3976, hsa-miR-664a-5p, hsa-miR-892a, hsa-miR-135a-5p, hsa-miR-3609, hsa-miR-544a, hsa-miR-577, hsa-miR-558, hsa-miR-513c-5p, hsa-miR-550b-3p, hsa-miR-758-5p, hsa-miR-99b-3p, hsa-miR-6824-5p, hsa-miR-6777-3p, hsa-miR-3664-5p, hsa-let-7c-5p, hsa-miR-7156-5p, hsa-miR-4257, hsa-miR-6808-5p, hsa-miR-589-5p, hsa-miR-3138, hsa-miR-6765-3p,
hsa-miR-489-3p, hsa-miR-4756-5p, hsa-miR-4717-3p, hsa-miR-4684-5p, hsa-miR-3666, hsa-miR-877-5p, hsa-miR-4729, hsa-miR-1261, hsa-miR-548ah-5p, hsa-miR-4640-5p, hsa-miR-620, hsa-miR-4531, hsa-miR-663b, hsa-miR-188-5p, hsa-miR-6818-5p, hsa-miR-128-3p, hsa-miR-6883-5p, hsa-miR-6086, hsa-miR-628-5p, hsa-miR-2052, hsa-miR-548x-3p, hsa-miR-18a-5p, hsa-miR-4292, hsa-miR-548j-3p, hsa-miR-7-5p,
hsa-miR-5590-3p, hsa-miR-4692, hsa-miR-6768-5p, hsa-miR-1306-5p, hsa-miR-5194, hsa-miR-6727-3p, hsa-miR-4311, hsa-miR-4743-3p, hsa-miR-607, hsa-miR-665, hsa-miR-656-3p, hsa-miR-6785-5p, hsa-miR-514a-5p, hsa-miR-559, hsa-miR-4720-3p, hsa-miR-383-5p, hsa-miR-6749-3p, hsa-miR-30c-2-3p, hsa-miR-6866-3p, hsa-miR-4502, hsa-miR-136-3p, hsa-miR-10a-3p, hsa-miR-940, hsa-miR-6858-3p, hsa-miR-4297,
hsa-miR-424-5p, hsa-miR-6739-5p, hsa-miR-4433b-5p, hsa-miR-1304-3p, hsa-miR-6881-5p, hsa-miR-4456, hsa-miR-4714-3p, hsa-miR-2909, hsa-miR-92b-3p, hsa-miR-27a-3p, hsa-miR-3929, hsa-miR-548au-5p, hsa-miR-6894-5p, hsa-miR-501-5p, hsa-miR-5700, hsa-miR-6823-5p, hsa-miR-181a-2-3p, hsa-miR-31-3p, hsa-miR-302d-3p, hsa-miR-642a-3p, hsa-miR-488-3p, hsa-miR-548e-5p, hsa-miR-499a-5p, hsa-miR-6780a-3p, hsa-miR-6751-5p,
hsa-miR-4799-5p, hsa-miR-6512-3p, hsa-miR-4638-5p, hsa-miR-486-3p, hsa-miR-197-3p, hsa-miR-4784, hsa-miR-2276-5p, hsa-miR-6771-3p, hsa-miR-6734-3p, hsa-miR-4427, hsa-miR-668-5p, hsa-miR-552-3p, hsa-miR-4671-3p, hsa-miR-1292-3p, hsa-miR-454-5p, hsa-miR-3160-3p, hsa-miR-3116, hsa-miR-6797-5p, hsa-miR-193a-5p, hsa-miR-885-3p, hsa-miR-3123, hsa-miR-6782-5p, hsa-miR-211-5p, hsa-miR-708-5p, hsa-miR-7159-5p,
hsa-miR-6877-5p, hsa-miR-616-3p, hsa-miR-3192-5p, hsa-miR-320b, hsa-miR-4443, hsa-miR-548ac, hsa-miR-3689c, hsa-miR-4772-5p, hsa-miR-7159-3p, hsa-miR-769-5p, hsa-miR-124-3p, hsa-miR-4664-5p, hsa-miR-676-5p, hsa-miR-1252-3p, hsa-miR-146b-5p, hsa-miR-6769b-5p, hsa-miR-490-3p, hsa-miR-593-3p, hsa-miR-670-5p, hsa-miR-4786-5p, hsa-miR-181b-5p, hsa-miR-5590-5p, hsa-miR-6738-5p, hsa-miR-92a-3p, hsa-miR-16-5p,
hsa-miR-548am-3p, hsa-miR-5004-5p, hsa-miR-193a-3p, hsa-miR-4298, hsa-miR-3615, hsa-miR-4794, hsa-miR-423-5p, hsa-miR-1343-3p, hsa-miR-4653-3p, hsa-miR-889-5p, hsa-miR-204-5p, hsa-miR-215-5p, hsa-miR-4469, hsa-miR-4789-3p, hsa-miR-6802-5p, hsa-miR-6774-5p, hsa-miR-4717-5p, hsa-miR-302b-3p, hsa-miR-520d-3p, hsa-miR-4275, hsa-miR-6764-5p, hsa-miR-582-5p, hsa-miR-608, hsa-miR-3650, hsa-miR-4667-3p,
hsa-miR-484, hsa-miR-642a-5p, hsa-miR-4681, hsa-miR-345-3p, hsa-miR-4659a-5p, hsa-miR-134-3p, hsa-miR-8061, hsa-miR-3155a, hsa-miR-4644, hsa-miR-548ad-5p, hsa-miR-3659, hsa-miR-433-3p, hsa-miR-545-3p, hsa-miR-96-3p, hsa-miR-4457, hsa-miR-367-5p, hsa-miR-802, hsa-miR-1255b-5p, hsa-miR-586, hsa-miR-5697, hsa-miR-4766-3p, hsa-miR-219b-5p, hsa-miR-6513-5p, hsa-miR-92a-2-5p, hsa-miR-504-5p,
hsa-miR-4690-3p, hsa-miR-7109-5p, hsa-miR-20b-5p, hsa-miR-326, hsa-miR-513b-3p, hsa-miR-331-3p, hsa-miR-3622a-3p, hsa-miR-296-3p, hsa-miR-3155b, hsa-miR-4253, hsa-miR-3943, hsa-miR-499a-3p, hsa-miR-3150a-5p, hsa-miR-1825, hsa-miR-29a-3p, hsa-let-7a-3p, hsa-miR-138-2-3p, hsa-miR-575, hsa-miR-4739, hsa-miR-5192, hsa-miR-765, hsa-miR-4760-5p, hsa-miR-4700-5p, hsa-miR-4731-5p, hsa-miR-3916,
hsa-miR-122-5p, hsa-miR-6130, hsa-miR-339-5p, hsa-miR-6862-5p, hsa-miR-1287-3p, hsa-miR-6728-5p, hsa-miR-200c-5p, hsa-miR-4310, hsa-miR-4533, hsa-miR-4287, hsa-miR-6846-5p, hsa-miR-6798-5p, hsa-miR-142-3p, hsa-miR-4759, hsa-miR-548w, hsa-miR-4524b-3p, hsa-miR-744-5p, hsa-miR-3611, hsa-miR-3679-5p, hsa-miR-5189-5p, hsa-miR-4708-3p, hsa-miR-4689, hsa-miR-5586-5p, hsa-miR-5190, hsa-miR-5047,
hsa-miR-4802-3p, hsa-miR-4482-3p, hsa-miR-1911-3p, hsa-miR-548n, hsa-miR-6089, hsa-miR-30e-3p, hsa-miR-1229-3p, hsa-miR-4798-3p, hsa-miR-494-3p, hsa-miR-337-3p, hsa-miR-34a-5p, hsa-miR-6868-3p, hsa-miR-302c-5p, hsa-miR-4705, hsa-miR-1272, hsa-miR-4330, hsa-miR-539-3p, hsa-miR-199b-3p, hsa-miR-548k, hsa-miR-6828-5p, hsa-miR-6737-5p, hsa-miR-1277-5p, hsa-miR-548aj-3p, hsa-miR-3161, hsa-miR-320a-3p,
hsa-miR-4433b-3p, hsa-miR-5007-3p, hsa-miR-520c-3p, hsa-miR-5197-3p, hsa-miR-423-3p, hsa-miR-431-5p, hsa-miR-1251-3p, hsa-miR-335-5p, hsa-miR-1265, hsa-miR-5704, hsa-miR-664a-3p, hsa-miR-4697-5p, hsa-miR-8066, hsa-miR-7160-5p, hsa-miR-216a-5p, hsa-miR-6821-3p, hsa-let-7d-3p, hsa-miR-8485, hsa-miR-4722-5p, hsa-miR-4261, hsa-miR-502-3p, hsa-miR-34b-5p, hsa-miR-3199, hsa-miR-7153-3p, hsa-miR-98-3p,
hsa-miR-3139, hsa-miR-518e-5p, hsa-miR-218-2-3p, hsa-miR-891b, hsa-miR-29c-3p, hsa-miR-6869-5p, hsa-miR-5003-5p, hsa-miR-5698, hsa-miR-6835-5p, hsa-miR-1284, hsa-miR-302c-3p, hsa-miR-130b-3p, hsa-miR-1185-2-3p, hsa-miR-548c-3p, hsa-miR-4445-5p, hsa-miR-1915-3p, hsa-miR-6890-3p, hsa-miR-4478, hsa-miR-3945, hsa-miR-6783-5p, hsa-miR-200a-3p, hsa-miR-320c, hsa-miR-200c-3p, hsa-miR-603, hsa-miR-4726-5p,
hsa-miR-4445-3p, hsa-miR-5089-5p, hsa-miR-4472, hsa-miR-514b-5p, hsa-miR-3675-3p, hsa-miR-4795-5p, hsa-miR-6715b-5p, hsa-miR-4742-5p, hsa-miR-145-5p, hsa-miR-330-3p, hsa-miR-320d, hsa-miR-6878-5p, hsa-miR-6742-3p, hsa-miR-23b-5p, hsa-miR-128-2-5p, hsa-miR-411-5p, hsa-miR-1267, hsa-miR-3919, hsa-miR-4745-5p, hsa-miR-1227-3p, hsa-miR-508-5p, hsa-miR-3914, hsa-miR-1266-3p, hsa-miR-300, hsa-miR-4284,
hsa-miR-6873-3p, hsa-miR-7843-3p, hsa-miR-4293, hsa-miR-7973, hsa-miR-548ap-5p, hsa-miR-3622b-3p, hsa-miR-630, hsa-miR-1827, hsa-miR-4530, hsa-miR-212-3p, hsa-miR-187-5p, hsa-miR-1297, hsa-miR-6824-3p, hsa-miR-519b-5p, hsa-miR-873-5p, hsa-miR-4490, hsa-miR-1249-5p, hsa-miR-5003-3p, hsa-miR-221-3p, hsa-miR-1323, hsa-miR-3617-3p, hsa-miR-506-3p, hsa-miR-4662b, hsa-miR-6800-3p, hsa-miR-7977,
hsa-miR-935, hsa-miR-619-3p, hsa-miR-9-5p, hsa-miR-4738-3p, hsa-miR-6515-3p, hsa-miR-6771-5p, hsa-miR-6822-5p, hsa-miR-148b-3p, hsa-miR-20a-5p, hsa-miR-599, hsa-miR-500a-3p, hsa-miR-4666a-5p, hsa-miR-6775-5p, hsa-miR-299-5p, hsa-miR-4325, hsa-miR-8052, hsa-miR-328-5p, hsa-miR-4736, hsa-miR-503-3p, hsa-miR-6746-5p, hsa-miR-548s, hsa-miR-3187-5p, hsa-miR-939-3p, hsa-miR-3975, hsa-miR-6887-5p,
hsa-miR-5787, hsa-miR-6856-5p
